GO term: distal tip cell migration
Species: Caenorhabditis elegans
Database: Gene Ontology annotations
Description: The orderly movement of a distal tip cell.
Identifier: GO:0097628
Parent terms: is a cell migration
Aspect: biological process
Evidence codes: IMP mutant phenotype

Genes annotated directly (4):
- unc-40 (Netrin receptor unc-40): acts upstream of or within, IMP PMID:11454756
- unc-5 (Netrin receptor unc-5): acts upstream of or within, IMP PMID:11454756
- mig-6 (Papilin): involved in, IMP PMID:19297413
- ced-10 (Ras-related protein ced-10): involved in, IMP PMID:16204220
